Organism: Homo sapiens
Source: DoRothEA, low-confidence levels D and E
Confidence scale: A (highest, curated) to E (lowest, predicted from motifs or co-expression)

Confidence E, negative mode of regulation (405):
AR NRXN1 GKN2 SLX4IP ENSA HERC5 NDUFS2 LZTR1 CNTNAP2 SYT10 AP4B1 ATP2C1 PBOV1 DCDC1 KCNK1 MKKS RPS29 BAZ1A LYRM7 SMCO3 TGFBR1 ADAMTS9 KRT72 NAV2 TMEM74B
PRKN NLRP7 DOCK8-AS1 SLC25A27 TRIM39 PLEKHG3 CXCR4 C11orf96 MAP6D1 NEK1 URGCP-MRPS24 DHX32 ITGAM SPACA5 DEDD RFX3 PRMT1 PTK2 ZNF232 BEX5 HAUS8 XBP1 ARMCX1 CLDN2 PRP4K
IFRD1 NDUFV3 KCTD4 SAXO1 RPL5 PXN TAP2 OR51S1 DCTN4 NUDCD1 PHLDB2 MFSD1 CPM KCNJ8 ATP6AP1L GAP43 ZNF638 GLB1L SUPT3H NET1 MCF2 SYDE1 CTPS1 FBXO4 RUFY1
TNIP1 CNTNAP3B RHBDL2 FOXP2 ANK2 N4BP2 AHCYL1 CEP152 PI4K2A ELL3 SOCS6 UCHL1 ZC3H7A TMEM191C OR4K15 SPATA6L TNRC18 CHIT1 FOXA1 NUCKS1 EGFLAM ABITRAM OXGR1 PGR SYCP2L
CCL15 KRT2 RBFOX1 OR5K2 ZCWPW1 PGGT1B GATA4 SLC22A14 UBR2 CFAP61 TMEM129 BCAR3 RAB41 PLCE1 SMARCE1 KDM1B FAM43A CASP4 POLR2B PDE4D RUFY3 CCDC174 PARVB CLDN3 CPLX2
DUSP21 SNX13 IKZF4 APOL3 AMBP TMIGD1 LMO7 AKAP9 PAK3 SEPTIN10 ZNF816-ZNF321P SFI1 RANBP9 WNT5B CDIN1 ABCA10 TDRKH TRIM73 HINFP NKX3-1 LRRC46 SUPV3L1 IL10RB SOX30 FOXR1
DMD CSMD3 CPNE1 GMIP NPY1R STK33 CCDC171 MTSS2 TRIM74 CDCA2 CDC5L CLIP4 ANKRD28 CNTD1 IFNL1 PPP3CC RIMS2 BLTP1 CELF3 EIF3A DCTPP1 ZNF793 DCAF1 ZNF322 POMGNT1
GTF3A TSPAN13 TMEM59 TBC1D32 ST18 TMEM191B MCUB IDO2 FAM240A ANK3 TMEM44 VCX3B RASGRF1 HERC4 TMEM106A DCAF4L2 TUSC3 H3C6 TRIM26 BTBD10 ARHGAP6 PRDM4 MAOB SIRAL2 UNCX
KRT23 SLC24A2 PHTF2 SPEF2 HBB RETSAT PRKAR1B MON1B ANKRD54 MS4A5 SLC22A10 FAM107B COL11A2 SPMIP4 GBP2 STIM2 KLHDC8B VCX3A C9orf152 KRTAP11-1 SEC31B NAT1 DDHD2 NR2C1 DPH5
AMIGO2 NRG3 STK3 WDR35 CEP170 LHFPL4 ZBED5 GSTCD TEAD1 PAK4 EMB CAMTA1 PRR20C PDE7A TGIF1 SLC26A6 EGF FGF17 REV1 ABI2 MMP14 ENG CLPB PROSER3 SLC44A1
BCL7C LTBP4 NUBPL NIPA1 NANP CENPI IGSF21 ENOX1 BRWD3 PCDHGA12 CLCN4 DHX30 OR5M10 HOXB8 PATJ C1S PAK6 BRCA1 SENP6 F3 RRAS2 LPP DUSP26 POU6F2 PRPF39
OTULINL GJB6 PLEKHA5 OGDHL THAP4 CWC15 PI3 PTPRQ BTBD3 CCDC159 LPIN2 NF1 GPR179 TENM4 LTB4R ESYT2 PLCB4 ARHGEF7 MPPED2 EPS15L1 COL4A5 CSAD ESRRG FAT3 SPICE1
TTC39C DGCR6L OR4N4 VPS16 C10orf90 COA3 RIMKLB FBXW10B RIOK1 TMEM205 MRTFA CDK5RAP2 OLFML3 PDPK1 ADTRP IVNS1ABP TIPE1 BCAT2 SCLT1 CUL1 JMJD1C UNC5CL NGB PLEKHS1 L3MBTL2
ASB3 CD300LG TIMM13 CMKLR2 AMY2B SEMG2 DCTN2 VCX2 FAM20A DNAAF9 SCAPER RUSC2 WFDC9 TRIM50 NOL11 TPT1 SERPINB7 NXT2 DIABLO PPBP ANO3 SMAD9 ANKFN1 SMIM35 SCART1
REN HSPB6 CAP2 CCDC3 KRT24 FBXO7 FAM182B NIN CLASP2 ZNF816 PLB1 TRDN MOS BRAF PGAP3 CHKB DDX11 MARCHF7 GMNN DUSP18 THOC5 ZDHHC5 SPAG9 GABRG3 RBM4
RBM17 GSDMC ONECUT1 SERPIND1 TESK2 TRIP12 CSGALNACT1 NF2 ABCG1 RGL1 POLR3K NAALADL2 SFMBT1 LPAR6 LRRCC1 GAS7 YARS2 CXCL13 BABAM1 TBK1 RPRD1A PRRT3 SYNE2 WDPCP HNRNPK
URGCP USP2 MX1 PAPOLG MS4A1

Transcription factor: DLX4 (distal-less homeobox 4)
